Organism: Nakaseomyces glabratus CBS 138
Source: Gene Ontology annotations
Aspect: cellular component
Evidence codes: IEA electronic annotation

Genes annotated directly (1):
- KGD2 (dihydrolipoyl transsuccinylase): part of, IEA

GO term: oxoglutarate dehydrogenase complex
A multi-enzyme complex that catalyzes the oxidative decarboxylation of alpha-ketoglutarate (also known as 2-oxoglutarate) to form succinyl-CoA. The complex comprises multiple copies of three enzymes referred to as E1, E2 and E3: oxoglutarate dehydrogenase (lipoamide) (E1), dihydrolipoamide S-succinyltransferase (E2) and dihydrolipoamide dehydrogenase (E3). Additional proteins may also be present.
Identifier: GO:0045252
Synonyms: alpha-ketoglutarate dehydrogenase complex; dihydrolipoamide S-succinyltransferase complex; KGDHC
Parent terms: is a tricarboxylic acid cycle heteromeric enzyme complex; is a alpha-ketoacid dehydrogenase complex; is a transferase complex
